Organism: Mus musculus
Source: singleCellBase
Tissue: Yolk sac

Markers, PMID 33207205 (3):
- Hand1 (heart and neural crest derivatives expressed 1)
- Hand2 (heart and neural crest derivatives expressed 2)
- Tbx20 (T-box 20)

Cell type: Muscle cells, Yolk sac
Subtypes: Pericytes and smooth muscle cells.
Papers: Requisite Chromatin Remodeling for Myeloid and Erythroid Lineage Differentiation from Erythromyeloid Progenitors
